Relations of Homo sapiens RNU11 in curated interaction databases, through Pathway Commons

RNU11 interacts with DHX15 (BioGRID) [PMID 15146077]; EFTUD2 (BioGRID) [PMID 15146077]; PDCD7 (BioGRID) [PMID 15146077]; PHF5A (BioGRID) [PMID 15146077]; PRKRIP1 (BioGRID) [PMID 15146077]; PRPF6 (BioGRID) [PMID 15146077]; PRPF8 (BioGRID) [PMID 15146077]; RNPC3 (BioGRID) [PMID 15146077]; SF3B1 (BioGRID) [PMID 15146077]; SF3B2 (BioGRID) [PMID 15146077]; SF3B3 (BioGRID) [PMID 15146077]; SF3B4 (BioGRID) [PMID 15146077]; SMN1 (BioGRID) [PMID 30165668]; SMN2 (BioGRID) [PMID 30165668]; SNRNP200 (BioGRID) [PMID 15146077]; SNRNP25 (BioGRID) [PMID 15146077]; SNRNP35 (BioGRID) [PMID 15146077]; SNRNP48 (BioGRID) [PMID 15146077]; SNRPD1 (BioGRID) [PMID 15146077]; SNRPD2 (BioGRID) [PMID 15146077]; SNRPD3 (BioGRID) [PMID 15146077]; SNRPG (BioGRID) [PMID 15146077]; TOE1 (BioGRID) [PMID 15146077]; U2AF1 (BioGRID) [PMID 15146077]; VIRMA (BioGRID) [PMID 29507755].
RNU11 interacts with YBX1 (BioGRID) [PMID 15146077]; ZCRB1 (BioGRID) [PMID 15146077]; ZMAT5 (BioGRID) [PMID 15146077].